Pathway: lipoid congenital adrenal hyperplasia pathway
Species: Homo sapiens
Database: Rat Genome Database Pathway Ontology annotations
Description: Lipoid congenital adrenal hyperplasia, the most severe disorder of steroid hormone biosynthesis, is caused by a defect in the conversion of cholesterol to pregnenolone, the first step in adrenal and gonadal steroidogenesis. All affected individuals are phenotypic females with a severe salt-losing syndrome that is fatal if not treated in early infancy.
Identifier: PW:0001479
Synonyms: adrenal hyperplasia 1 pathway; CLAH pathway; congenital adrenal hyperplasia pathway; congenital lipoid adrenal hyperplasia pathway; lipoid CAH pathway; lipoid congenital adrenal hyperplasia disease pathway
Parent terms: is a congenital adrenal hyperplasia pathway
Evidence codes: EXP inferred from experiment

Genes annotated directly: EXP from SMPDB (11):
AKR1C4, CYP11A1, CYP21A2, HSD11B1, HSD3B1, CYP11B2, HSD3B2, CYP17A1, AKR1D1, CYP11B1, HSD11B2
